# Pancreatic stellate cell, pancreas

Organism: Homo sapiens
Source: Human Reference Atlas ASCT+B tables
Organ: pancreas

Gene markers (5):
Actin, smooth muscle, HOXC8, HOXC9, Laminin, subunit alpha 2, Platelet derived growth factor receptor beta

Located in: Stroma of pancreas
